Organism: Homo sapiens
Source: miEAA, GO Annotations mature

microRNAs (2):
- hsa-miR-132-5p
- hsa-miR-132-3p

microRNA set: negative regulation of nitric-oxide synthase biosynthetic process (GO:0051771)
